microRNA family: miR-496.1
Species: Homo sapiens
Database: TargetScan Human 7.2
Method: predicted from conserved seed matches in 3' UTRs; 8mer sites are usually the strongest, then 7mer-m8 and 7mer-A1

Predicted targets whose best site is 7mer-a1 (16):
ANKFY1 CAPRIN1 CHMP5 COL6A6 EPB41L1 HECW1 JDP2 KLF12 PDE3A PDE7A RHPN2 RNF214 RSBN1L SETD9 TACC1 TCERG1

Predicted targets whose best site is 7mer-m8 (38):
- ELMO2 (engulfment and cell motility 2)
- LRP12 (LDL receptor related protein 12)
- CRISPLD1 (cysteine rich secretory protein LCCL domain containing 1)
- FOXN2 (forkhead box N2)
- LEMD2 (LEM domain nuclear envelope protein 2)
- CALCRL (calcitonin receptor like receptor)
- RORA (RAR related orphan receptor A)
- NOVA1 (NOVA alternative splicing regulator 1)
- SRF (serum response factor)
- PTPRB (protein tyrosine phosphatase receptor type B)
- CPED1 (cadherin like and PC-esterase domain containing 1)
- DYRK3 (dual specificity tyrosine phosphorylation regulated kinase 3)
- SERAC1 (serine active site containing 1)
- SBK1 (SH3 domain binding kinase 1)
- IGSF10 (immunoglobulin superfamily member 10)
- EIF2B2 (eukaryotic translation initiation factor 2B subunit beta)
- TOM1L2 (target of myb1 like 2 membrane trafficking protein)
- ARHGEF6 (Rac/Cdc42 guanine nucleotide exchange factor 6)
- MRPS25 (mitochondrial ribosomal protein S25)
- DCTN3 (dynactin subunit 3)
- RER1 (retention in endoplasmic reticulum sorting receptor 1)
- UBFD1 (ubiquitin family domain containing 1)
- PIP5K1C (phosphatidylinositol-4-phosphate 5-kinase type 1 gamma)
- MLLT1 (MLLT1 super elongation complex subunit)
- KHNYN (KH and NYN domain containing)
- BET1L (Bet1 golgi vesicular membrane trafficking protein like)
- TRAF7 (TNF receptor associated factor 7)
- PAFAH2 (platelet activating factor acetylhydrolase 2)
- KCMF1 (potassium channel modulatory factor 1)
- G3BP1 (G3BP stress granule assembly factor 1)
- ST8SIA3 (ST8 alpha-N-acetyl-neuraminide alpha-2,8-sialyltransferase 3)
- INSIG1 (insulin induced gene 1)
- AEBP2 (AE binding protein 2)
- NDST1 (N-deacetylase and N-sulfotransferase 1)
- GATA6 (GATA binding protein 6)
- NWD2 (NACHT and WD repeat domain containing 2)
- FOSL2 (FOS like 2, AP-1 transcription factor subunit)
- FLRT2 (fibronectin leucine rich transmembrane protein 2)

Predicted targets whose best site is 8mer (95):
ZBTB37, ATOSA, DSTYK, PPP6C, TMEM121B, TGFBR2, CCNT2, THRB, PRKCI, NPAS3, PBX3, GRAMD2B, FGF2, PSMD10, PTPRT, KLHL24, TBC1D30, TMEM200A, MEGF9, PAPPA, ATAD1, RFX3, TMX4, ZHX3, RAP2C,
FBXO22, CDH2, CT62, ZBTB10, CNOT2, PARP6, ZNF652, PLXNA2, ARL2BP, TMEM245, SGIP1, CTLA4, ATP2A2, ATXN1, HSP90B1, SEPHS1, MECP2, TMEM156, PLCXD3, IGFBP7, PBX1, RXFP1, ZNF397, IRF2BP2, ANO6,
CD2AP, CSRNP3, TMCC1, PGM2L1, SDHC, MS4A7, WNT2B, DCTN6, GJC1, VWC2, HNRNPA1, ST6GALNAC5, SAMD5, HCN4, MLLT6, VSIG1, SERINC5, LIMCH1, ANKIB1, NDNF, STAT5B, GABRB1, MYT1L, LRIG2, SLC35A3,
GPRIN3, TMEFF2, MBNL1, RIOX2, CLSPN, MCM9, RANBP9, MGAT2, DRAM1, ITCH, NOX5, TNFRSF10D, PRKACB, ZNF365, CD86, POU5F1B, UBXN2A, FTO, IPO11, CYP26B1
